Organism: Xenopus tropicalis
Source: Gene Ontology annotations
Aspect: biological process
Evidence codes: IBA biological aspect of ancestor

Genes annotated directly (2):
- idh2: involved in, IBA
- idh1: involved in, IBA

Further genes annotated to more specific terms (19):
- LOC100490887 (NAD(P) transhydrogenase, mitochondrial)
- nadk2 (NAD kinase 2, mitochondrial)
- taldo1 (transaldolase 1)
- rpia (ribose 5-phosphate isomerase A)
- aldh1l2 (aldehyde dehydrogenase 1 family member L2)
- nadk (NAD kinase)
- g6pd (glucose-6-phosphate dehydrogenase)
- tkt (transketolase)
- h6pd (hexose-6-phosphate dehydrogenase (glucose 1-dehydrogenase))
- nudt12 (nudix hydrolase 12)
- nudt17 (nudix hydrolase 17)
- LOC105947067 (transaldolase)
- rpe (ribulose-5-phosphate-3-epimerase)
- shpk (sedoheptulokinase)
- pgd (phosphogluconate dehydrogenase)
- gfod3 (Gfo/Idh/MocA-like oxidoreductase domain containing 3)
- pgls (6-phosphogluconolactonase)
- nnt (nicotinamide nucleotide transhydrogenase)
- aldh1l1 (aldehyde dehydrogenase 1 family member L1)

GO term: NADP+ metabolic process
The chemical reactions and pathways involving nicotinamide adenine dinucleotide phosphate (NADP+), a coenzyme that interconverts with its reduced form, NADPH, in many redox and biosynthetic reactions.
Identifier: GO:0006739
Synonyms: NADP (oxidized) metabolic process; NADP (oxidized) metabolism; NADP (reduced) metabolic process; NADP (reduced) metabolism; NADP metabolic process; NADP metabolism
Parent terms: is a purine nucleotide metabolic process; is a nicotinamide nucleotide metabolic process
Child terms with annotated genes: NADPH regeneration (15); NADP+ biosynthetic process (2); NADP+ catabolic process (2)
